# ZSCAN5A

Organism: Homo sapiens
Source: Enrichr library BioPlex 2017
Set type: proteins that physically interact with the named protein or belong to its complex
Resource: http://bioplex.hms.harvard.edu/

Genes (15):
NCOR1, CSNK2B, ZMYM4, OBSL1, IPO8, RCOR3, HDAC3, SCAND1, CSNK2A1, RCOR1, CSNK2A2, NCOR2, ZMYM2, KDM1A, RCOR2
